fibroblast growth factor receptor binding
Homo sapiens, Gene Ontology annotations

Binding to a fibroblast growth factor receptor (FGFR).

Identifier: GO:0005104
Synonyms: FGF receptor binding; FGFR binding
Parent terms: is a growth factor receptor binding
Child terms with annotated genes: type 1 fibroblast growth factor receptor binding (6); type 2 fibroblast growth factor receptor binding (5)
Aspect: molecular function
Evidence codes: IBA biological aspect of ancestor; IDA direct assay; IEA electronic annotation; IMP mutant phenotype; IPI physical interaction

Genes annotated directly (11):
- FGF1 (fibroblast growth factor 1): enables, IPI with FGFR1 PMID:10830168; IPI with FGFR3 PMID:12815063; IMP PMID:18441324; IBA; 1 more
- FGF10 (fibroblast growth factor 10): enables, IDA PMID:11923311
- FGF19 (fibroblast growth factor 19): enables, IPI with FGFR4 PMID:10525310; IPI with FGFR4 PMID:17627937; IEA; IBA
- FGF2 (fibroblast growth factor 2): enables, IPI with FGFR2 PMID:10830168; IPI with UniProtKB:P16092 PMID:2161540; IBA; IEA
- FGF20 (fibroblast growth factor 20): enables, IBA; IEA
- FGF21 (fibroblast growth factor 21): enables, IEA; IBA
- FGF5 (fibroblast growth factor 5): enables, IDA PMID:8386828; IBA
- FRS2 (fibroblast growth factor receptor substrate 2): enables, IPI with UniProtKB:P16092 PMID:9660748; IBA; IEA
- FRS3 (fibroblast growth factor receptor substrate 3): enables, IPI with UniProtKB:P16092 PMID:9660748; IBA; IEA
- KL (klotho): enables, IBA; IEA
- KLB (klotho beta): enables, IPI with FGFR4 PMID:17627937

Genes annotated directly: enables, IEA (4):
- FLRT1 (fibronectin leucine rich transmembrane protein 1)
- FLRT2 (fibronectin leucine rich transmembrane protein 2)
- FLRT3 (fibronectin leucine rich transmembrane protein 3)
- FGF23 (fibroblast growth factor 23)

Genes annotated directly: enables, IBA (6):
- FGF16 (fibroblast growth factor 16)
- FGF22 (fibroblast growth factor 22)
- FGF3 (fibroblast growth factor 3)
- FGF4 (fibroblast growth factor 4)
- FGF6 (fibroblast growth factor 6)
- FGF9 (fibroblast growth factor 9)

Shown not to apply (2):
- FGF12 (fibroblast growth factor 12): enables, IDA PMID:12815063
- FGF14 (fibroblast growth factor 14): enables, IDA PMID:12815063

Further genes annotated to more specific terms (6):
FGF17 NRXN1 NPTN FGF8 FGF7 FGF18
